# keratinocyte migration

Organism: Homo sapiens
Source: Gene Ontology annotations
Aspect: biological process
Evidence codes: IDA direct assay; IEA electronic annotation; IMP mutant phenotype; ISS sequence or structural similarity

The directed movement of a keratinocyte, epidermal cells which synthesize keratin, from one site to another.

Genes annotated directly (4):
- LRG1 (leucine rich alpha-2-glycoprotein 1): acts upstream of, IMP (occurs in skin epidermis) PMID:32887674
- KRT16 (keratin 16): involved in, ISS; IEA
- KRT2 (keratin 2): involved in, IDA PMID:15737202
- FERMT1 (FERM domain containing kindlin 1): involved in, IDA PMID:17012746

Identifier: GO:0051546
Parent terms: is a epithelial cell migration
